PMC7724863-12860 2020 333 MOESM4 ESM.docx-0-Down-regulated Genes
Homo sapiens, Enrichr library Rummagene signatures

Study: PMC7724863
Set type: gene sets mined from supplementary tables of open-access papers
Resource: https://rummagene.com/

Labelled down (19):
- CAMP (cathelicidin antimicrobial peptide)
- EGR1 (early growth response 1)
- IRF7 (interferon regulatory factor 7)
- ACTB (actin beta)
- CLYBL (citramalyl-CoA lyase)
- CXCL1 (C-X-C motif chemokine ligand 1)
- IL18 (interleukin 18)
- IER3 (immediate early response 3)
- CXCL3 (C-X-C motif chemokine ligand 3)
- RHOB (ras homolog family member B)
- IER5 (immediate early response 5)
- S100A8 (S100 calcium binding protein A8)
- FMNL2 (formin like 2)
- CD14 (CD14 molecule)
- EDN1 (endothelin 1)
- CXCL2 (C-X-C motif chemokine ligand 2)
- MXD1 (MAX dimerization protein 1)
- LTF (lactotransferrin)
- MS4A8 (membrane spanning 4-domains A8)
